Organism: Macaca mulatta
Source: Gene Ontology annotations
Aspect: biological process
Evidence codes: IEA electronic annotation

Genes annotated directly (2):
- SPP1 (secreted phosphoprotein 1): involved in, IEA
- AR (androgen receptor): involved in, IEA

GO term: cellular response to testosterone stimulus
Any process that results in a change in state or activity of a cell (in terms of movement, secretion, enzyme production, gene expression, etc.) as a result of a testosterone stimulus.
Identifier: GO:0071394
Parent terms: is a response to testosterone; is a cellular response to lipid; is a cellular response to ketone
